Organism: Homo sapiens
Source: ChEA3 tissue library, colon
Content: genes co-expressed with the factor in samples of this tissue

Co-expressed genes (300):
NCOA3, HIVEP1, HIPK1, ATXN7, ITSN2, JARID2, EP300, WNK1, JMJD1C, AC013264.1, PRDM2, CBL, DENND4A, DOCK10, ZSWIM6, ITGA4, WDR26, TBC1D9, AKAP13, SFMBT2, HERC1, SERPINB9, CREBBP, ARHGEF6, DISC1,
MAP3K1, SYNJ1, SLC12A6, AHR, CYLD, EDEM1, STK4, RAPGEF1, SETD2, FCHSD2, CCDC88A, LYST, KLF12, SH2B3, MYCBP2, NCOA1, RAB8B, DOCK11, BACH1, EPG5, BOD1L1, TNKS2, NOTCH2, NFATC2, KAT6A,
ZNF267, ZEB2, ZNF516, NFKB1, ZNF609, NIPBL, KDM6B, GAB2, PFKFB3, PICALM, ATP10D, UTRN, SMARCA2, FOXO1, SLC25A44, TUT7, GRK3, STK17B, PIKFYVE, DSE, TET3, HECA, LDLRAD4, PNRC1, RESF1,
INPP4A, MPEG1, KMT2A, RIC1, RFX7, TP53BP2, DOCK2, SSH2, FBXO11, SNRK, ELK4, ETV6, NCKAP1L, LATS1, ITPR1, C9orf72, DPYD, KAT6B, NR3C1, IDS, AFF4, XYLT1, BRD10, ST8SIA4, CDK14,
KMT2C, SAMHD1, WDFY4, NR4A3, TLR6, GPR183, KLHL6, CEP85L, HLA-DRA, ADA2, CSGALNACT2, SIPA1L1, SETX, NAMPT, SH3BP5, WDFY3, KMT2E, RAPGEF2, SMCR8, NIN, RAP2C, BCL6, LRRFIP1, PIK3CG, MAP3K2,
MACF1, CH17-472G23.4, ZCCHC2, HIVEP3, FAM193A, PLEKHA2, FNBP1, ROCK1, CRTC3, ATF7IP, HIPK2, CIITA, FOXN3, FOSL2, CD80, OGFRL1, NAMPTP1, CAP2P1, ZNF331, NONOP2, USP32, FCGR2B, MTRNR2L6, DOCK8, BICRAL,
PIK3CA, LCP2, JAK1, SOS1, HLA-DMA, PAK2, MTCYBP3, ZMIZ1, PRDM1, BRAF, NFIL3, NDEL1, TET2, GPRIN3, PPTC7, KLF7, CACNA2D3, IRAK3, TLR2, TLE4, HLA-DRB4, PRRC2C, KAT2B, GATAD2B, KLF3P1,
RBPJ, SLC8A1, HLA-DQB1, CD101, SNX18, GPR132, IFNAR2, ZNF318, KDM2A, CCR5, ARID4A, ZHX2, GSK3B, AKAP11, N4BP1, CCSER2, DAPK1, RAB31, PLXDC2, PTPRC, PARP14, HELZ, RP2, RASSF2, BRWD3,
IKZF1, MYO9B, CNTRL, PLXNC1, MTND1P11, GIT2, EMILIN2, NBPF10, NR4A2, PPP3CC, CREB1, TMF1, MEGF9, PLAUR, CD83, AGO4, ASAP1, CXCR4, DAPP1, RNF213, UVRAG, CREB3L2, DENND5A, NANOGP4, MEF2A,
SPEN, CNOT6L, RP11-274B21.1, BMP2K, SEC24A, NBPF19, HLA-DOA, ZC3H12C, PCNX1, CYRIA, SON, LRRC8C, BRD4, FGD6, QKI, CCNI, ASH1L, HIF1A, ASXL2, WDR44, NCOA2, ZNF134, FCER1A, ASTL, NLRP3,
ATP6V1B2, NSD3, KDM6A, RNF19A, RP11-638I2.10, PIK3R5, CELF2, RPS26P21, ABCA1, PIK3R6, NBPF14, SLFN11, WDR7, RP11-404O13.4, RP11-272L13.4, INO80D, ATOSA, PTPN12, RC3H1, SRGN, CD86, PLEKHM3, ANKRD12, GOLGA8N, HLA-DPB1,
TAB2, PIP4K2A, TMPPE, ETS1, CREB5, RB1CC1, IRAK2, MOB1A, PREX1, CEP170, SCN4B, MAP3K5, SESN3, EHD3, CDK17, FMNL3, CYP2U1, AC010733.5, SLC23A2, ARHGAP31, RUNX3, QRSL1P3, RYBP, RPL32P1, GNB4

Transcription factor: HIVEP2 (HIVEP zinc finger 2)
